Phenotype: body morphology variant
Species: Caenorhabditis elegans
Database: WormBase phenotype annotations
Description: Animals exhibit variations in the form, structure or composition of any portion of their anatomy between the head and the tail compared to control animals.
Identifier: WBPhenotype:0000072
Parent terms: is a body region morphology variant; is a organism segment morphology variant
Child terms with annotated genes: larval body morphology variant (32); adult body morphology variant (3); body constriction (9); body size variant (1384); body protrusions (4); anterior body morphology variant (3); posterior body morphology variant (18); body twisted (1); body vacuole (58)
Further genes annotated only to more specific terms: 1413

Genes whose perturbation gives this phenotype (30):
- aps-2 (AP complex subunit sigma): (RNAi) WBPaper00004187
- bli-3 (Dual oxidase 1): (allele) WB:WBVar00143469
- dpy-23 (AP-2 complex subunit mu): (RNAi) WBPaper00004187
- dpy-5 (Cuticle collagen dpy-5): (allele) WBPaper00005747
- eff-1 (Protein kinase domain-containing protein): (allele) WBPaper00005122
- efn-4 (Ephrin-4): (allele) WB:WBVar00000590
- F56A11.14 (ncRNA): (allele) WB:WBVar00000590
- fat-2 (Delta(12) fatty acid desaturase fat-2;Fatty acid desaturase): (allele) WBPaper00005233
- hgrs-1 (Hepatocyte growth factor-regulated tyrosine kinase substrate): (allele) WBPaper00026641
- hmp-1 (Alpha-catenin-like protein hmp-1;Vinculin): (allele) WBPaper00032115
- hmp-2 (Armadillo/beta-catenin-like repeat protein;Beta-catenin-like protein hmp-2): (RNAi) WBPaper00060038
- hnd-1 (Hand transcription factor 1): (allele) WB:WBVar00249332
- let-381 (Forkhead box protein F): (RNAi) WBPaper00005730
- mlt-10 (Molting protein mlt-10): (allele) WBPaper00036066
- moc-3 (Molybdopterin-synthase sulfurtransferase): (allele) WB:WBVar00252350
- nhr-40 (Nuclear hormone receptor family member nhr-40): (RNAi) WBPaper00028428
- nob-1 (Homeobox protein nob-1): (allele) WB:WBVar00054642
- pat-2 (Integrin alpha pat-2): (RNAi) WBPaper00030828
- pigv-1 (GPI mannosyltransferase pigv-1): (allele) WBPaper00046712
- pop-1 (Protein pop-1): (allele) WBPaper00005116; (RNAi) WBPaper00005116
- pos-1 (RNA-binding protein pos-1): (RNAi) WBPaper00003223
- rsp-6 (putative splicing factor, arginine/serine-rich 6): (allele) WB:WBVar00249415
- sand-1 (Vacuolar fusion protein MON1 homolog): (allele) WBPaper00028972
- spon-1 (Spondin-1): (allele) WBPaper00032007
- syd-9 (Zinc finger protein syd-9): (RNAi) WBPaper00027711
- tni-1 (Troponin I 1): (RNAi) WBPaper00025009
- tni-3 (Troponin I 3): (RNAi) WBPaper00025009
- unc-27 (Troponin I 2): (RNAi) WBPaper00025009
- W10C8.17 (ncRNA): (RNAi) WBPaper00005116
- wago-4 (Argonaute protein wago-4): (allele) WBPaper00054570
